GO term: positive regulation of vacuole fusion, non-autophagic
Species: Nakaseomyces glabratus CBS 138
Database: Gene Ontology annotations
Description: Any process that increases the frequency, rate or extent of the fusion of two vacuole membranes to form a single vacuole.
Identifier: GO:0061191
Parent terms: is a regulation of vacuole fusion, non-autophagic; is a positive regulation of vacuole organization
Regulates: positively regulates vacuole fusion, non-autophagic
Aspect: biological process
Evidence codes: IEA electronic annotation

Genes annotated directly (2):
- CAGL0E00649g: acts upstream of or within, IEA
- CAGL0E02607g: acts upstream of or within, IEA
